# ISGF3 complex

Organism: Xenopus tropicalis
Source: Gene Ontology annotations
Aspect: cellular component
Evidence codes: IBA biological aspect of ancestor

A transcription factor complex that consists of a Stat1-Stat2 heterodimer and the IRF9 protein.

Genes annotated directly (2):
- stat1 (signal transducer and activator of transcription 1): part of, IBA
- stat2 (signal transducer and activator of transcription 2): part of, IBA

Identifier: GO:0070721
Synonyms: interferon-stimulated gene factor 3 transcription complex
Parent terms: is a RNA polymerase II transcription regulator complex
